Gene list: triplet
Species: Homo sapiens
Database: Harmonizome dataset GeneRIF Biological Term Annotations
Set type: biological term
Association: gene-biological term associations from literature-supported statements describing functions of genes
Measurement: association by literature curation

Genes (29):
ATXN1, CNR1, ARX, CTCF, ATXN3, KRIT1, HTR3B, FXN, HTT, COL1A2, TP53, FEN1, PCNA, AR, VWF, GSTP1, FMR1, ATN1, VWA1, MC4R, COMT, COL1A1, PAH, DMPK, POLB,
ATXN8OS, ATXN2, ITGB2, PPP2R2B
